GO term: regulation of smoothened signaling pathway
Species: Gallus gallus
Database: Gene Ontology annotations
Description: Any process that modulates the frequency, rate or extent of smoothened signaling.
Identifier: GO:0008589
Synonyms: regulation of hedgehog signaling pathway; regulation of hh signaling pathway; regulation of smoothened signalling pathway
Parent terms: is a regulation of signal transduction
Regulates: regulates smoothened signaling pathway
Child terms with annotated genes: negative regulation of smoothened signaling pathway (12); positive regulation of smoothened signaling pathway (21)
Aspect: biological process
Evidence codes: IEA electronic annotation; ISS sequence or structural similarity

Genes annotated directly (1):
- ZIC1 (Zic family member 1): involved in, IEA; ISS

Genes annotated directly: involved in, IEA (6):
IFT122, IFT81, INTU, RAB23, GAS1, IQCE

Further genes annotated to more specific terms (31):
KCTD21, GRK2, DCDC2, PTCH2, DLG5, MAPK3, TUBD1, NCOA2, TXNDC15, PDCL, GLIS2, HHAT, SUFU, STK36, GPR161, ULK4, SMO, SFRP1, PTCH1, CCDC66, GLI3, SMURF2, GAS8, ULK3, RACK1,
A0A8V0ZG70, SHH, SETD7, HERC4, DYRK2, TEDC1
